GO term: UDP-glucose 4-epimerase activity
Species: Rattus norvegicus
Database: Gene Ontology annotations
Description: Catalysis of the reaction: UDP-glucose = UDP-galactose.
Identifier: GO:0003978
Parent terms: is a racemase and epimerase activity, acting on carbohydrates and derivatives
Aspect: molecular function
Evidence codes: IBA biological aspect of ancestor; IEA electronic annotation; ISO sequence orthology

Genes annotated directly (1):
- Gale (UDP-galactose-4-epimerase): enables, IEA; IBA; ISO
